CEM
Homo sapiens, Enrichr library ARCHS4 Cell-lines

Set type: genes most highly and specifically expressed in a cell line or tissue across uniformly processed public RNA-seq samples
Resource: http://amp.pharm.mssm.edu/archs4

Genes (2394):
AARD, ABCA4, ABHD17AP4, ABHD17AP5, ABHD17B, ABI2, ABI3, ABTB3, ACAD8, ACAP1, ACBD7, ACER1, ACKR3, ACR, ACRBP, ACSBG2, ACSS1, ACTG1P1, ACTG1P11, ACTG1P17, ACTG1P2, ACY3, ADA, ADAD2, ADAM22,
ADAM33, ADAMTS10, ADAMTS17, ADAMTS7P1, ADAMTSL2, ADARB2, ADD3, ADGRF3, ADGRG3, ADM2, ADORA2A, AEBP1, AFAP1L2, AFF2, AFF3, AGAP10P, AGAP2, AGAP7P, AGER, AGGF1P1, AGGF1P2, AGRP, AHCYP7, AIF1, AIP,
AJAP1, AK3P3, AKNA, AKR1C7P, AKR1D1P1, AKT3, ALDH1A2, ALOX12B, ALOX5AP, AMD1P3, AMIGO3, AMPH, AMY1A, AMY1B, AMY2B, ANGPT1, ANGPTL2, ANGPTL6, ANKDD1A, ANKRD11, ANKRD12, ANKRD18EP, ANKRD20A1, ANKRD20A18P, ANKRD20A4P,
ANKRD20A5P, ANKRD20A7P, ANKRD34C, ANKRD36C, ANKRD44, ANKRD62, ANKRD62P1, ANKRD7, ANO9, ANP32CP, ANP32D, ANTXR2, ANTXRL, ANTXRLP1, ANXA2R, AOAH, APBB1IP, APLN, APOBEC2, APOBEC3D, APOBEC3F, APOBEC3G, APOBR, APOL3, APOL6,
AQP4, ARAP2, ARGLU1, ARHGAP15, ARHGAP19-SLIT1, ARHGAP25, ARHGAP26, ARHGAP30, ARHGAP33, ARHGAP4, ARHGAP45, ARHGAP9, ARHGDIB, ARHGEF1, ARHGEF6, ARHGEF7, ARID1A, ARID1B, ARID2, ARID3B, ARID5A, ARK2C, ARL11, ARL17A, ARL4C,
ARL5C, ARMC12, ARMCX1, ARPC3P5, ARPP21, ARRB2, ARRDC5, ARSG, ASB12, ASCL2, ASF1A, ASIC1, ASLP1, ASPG, ASPHD2, ASPRV1, ASS1P1, ATF5, ATG16L2, ATG9B, ATL1, ATP11B, ATP13A4, ATP1A3, ATP2A3,
ATP2B4, ATP5MKP1, ATP6V1G2, ATP6V1G2-DDX39B, ATP8A2, ATXN2L, ATXN7, AVPR1B, AVPR2, B3GALT4, B4GALT6, BACH2, BAHCC1, BATF, BATF3, BCHE, BCL11A, BCL11B, BCL2, BCL2A1, BCL7A, BEND3P1, BEND4, BEND5, BEX4,
BEX5, BGLAP, BHLHE23, BIK, BIN2, BIN2P1, BLK, BMP10, BNIP3P11, BNIP3P15, BNIP3P16, BNIP3P17, BNIP3P18, BNIP3P24, BNIP3P33, BNIP3P41, BOD1L1, BOLA2P3, BOLL, BPTF, BRD3, BRD4, BRD7P2, BSPRY, BTBD10P1,
BTBD6P1, BTF3P10, BTG1, BTN1A1, BTN3A1, BTN3A3, BUD31P2, C10orf143, C12orf57, C1DP1, C1QL3, C1QTNF3, C1QTNF4, C2CD4B, C2CD4C, C3AR1, C3orf86P, C9, CA15P1, CA8, CACNA1C, CACNA1F, CACNA2D4, CALCB, CALCOCO2,
CALHM2, CALM2P2, CALM2P3, CAMK1D, CAPG, CAPN11, CAPN14, CARD11, CARD16, CARD8, CARF, CARMIL2, CARMIL3, CASP2, CASTOR1, CBFA2T2, CBFA2T3, CBL, CBLB, CBX3P4, CBX4, CBX5P1, CCDC102B, CCDC136, CCDC141,
CCDC146, CCDC15, CCDC172, CCDC174, CCDC179, CCDC18, CCDC181, CCDC42, CCDC88A, CCDC88B, CCDC88C, CCDC91, CCDC92, CCER2, CCL25, CCL28, CCND3, CCNK, CCNY, CCR4, CCR5, CCR7, CCR8, CCR9, CCRL2,
CCT4P2, CD1A, CD1B, CD1C, CD1D, CD1E, CD2, CD200R1, CD200R1L, CD244, CD247, CD248, CD27, CD28, CD300A, CD34, CD37, CD38, CD3D, CD3E, CD3G, CD4, CD47, CD48, CD5,
CD52, CD53, CD6, CD69, CD7, CD72, CD79A, CD79B, CD82, CD84, CD8A, CD8B, CD93, CD96, CD99, CD99P1, CDC42P2, CDC42SE2, CDCA7, CDH12P2, CDH23, CDH4, CDHR1, CDK11A, CDK2AP2P1,
CDK6, CDKN1B, CDKN2D, CDO1, CDT1, CEACAM21, CEACAM22P, CEBPE, CEL, CELA1, CELF2, CELF5, CENPCP1, CENPUP2, CEP128, CEP135, CEP170P1, CEP57, CEP63, CEP85L, CERKL, CFAP77, CFHR3, CFP, CGAS,
CGGBP1, CHAT, CHI3L2, CHIAP1, CHKB-CPT1B, CHRM3, CHRNA3, CHRNA6, CHRNA9, CHST11, CHST2, CIAPIN1P, CICP17, CICP3, CICP9, CKLF, CKLF-CMTM1, CKS1BP3, CKS1BP7, CLCA1, CLCP2, CLEC11A, CLEC2B, CLEC2D, CLEC4D,
CLEC9A, CLIP3, CLTRN, CLVS1, CMAHP, CMIP, CMPK2, CMTM1, CMTM2, CMTM3, CNKSR2, CNN2P6, CNN2P9, CNOT6L, CNPY3, CNTRL, COL6A4P1, COLQ, CORO1A, CORO7, CORT, COX5BP6, COX6B1P6, COX6CP1, CPLX1,
CPNE4, CPNE9, CPT1A, CPT1B, CPXCR1, CPXM1, CR2, CRACD, CRACR2A, CREB3L3, CREBBP, CRIP1, CRISPLD1, CRYBB1, CRYBB2, CRYGN, CSGALNACT2, CST7, CSTL1, CTBP2P4, CTBP2P6, CTCF, CTDSPL2, CTHRC1, CTNNBL1,
CTSG, CTSW, CUBN, CUZD1, CX3CR1, CXCR3, CXCR4, CXCR5, CXXC4, CYCSP10, CYCSP34, CYCSP38, CYFIP2, CYLC2, CYMP, CYP2D6, CYP2D7, CYP2D8P, CYP2E1, CYP2T3P, CYP3A4, CYP3A51P, CYP4A11, CYP4F2, CYP4F25P,
CYP4F35P, CYP4F60P, CYP4V2, CYTH1, CYTH4, DAAM2, DAB1, DACH1, DAZAP2, DAZAP2P1, DBF4P1, DBH, DBIL5P2, DBIP2, DCHS1, DCK, DDIT4L, DDX11L1, DDX11L2, DDX4, DDX55P1, DDX60, DEF6, DENND11, DENND1C,
DENND2D, DGKA, DGKE, DGKG, DHRS4L1, DHX15, DHX58, DLEU7, DLG4, DMBT1, DMC1, DMRTC1, DMRTC1B, DNAH1, DNAJA1P2, DNAJC19P5, DND1, DND1P1, DNM1P28, DNM1P31, DNM1P46, DNMT3A, DNTT, DOCK10, DOCK11,
DOCK2, DOCK8, DOK2, DPEP1, DPEP2, DPF3, DPH3P1, DPY19L2P2, DPY19L2P3, DPYD, DRD4, DRICH1, DSTNP4, DTHD1, DTX1, DUSP18, DUSP2, DUSP5P1, DUSP8P1, DUSP8P2, DUSP8P5, DYNLL1P4, E2F2, E2F3P1, E2F6P4,
EBAG9P1, EDEM1, EEF1A1P1, EEF1A1P10, EEF1A1P11, EEF1A1P13, EEF1A1P14, EEF1A1P15, EEF1A1P16, EEF1A1P2, EEF1A1P21, EEF1A1P22, EEF1A1P24, EEF1A1P27, EEF1A1P28, EEF1A1P34, EEF1A1P36, EEF1A1P39, EEF1A1P41, EEF1A1P7, EEF1A1P8, EEF1A1P9, EEF1DP1, EEF1GP7, EFCAB8,
EIF2S2P3, EIF3CL, EIF3EP1, EIF3FP3, EIF3LP3, EIF4A2P2, EIF4BP3, EIF4EBP3, EIF4HP2, ELF1, ELMO1, ELOCP19, ELOVL4, EMB, EMBP1, EMID1, ENPP4, ENPP7P1, ENPP7P11, ENPP7P14, ENSAP3, EPC1, EPHB6, EPSTI1, EPX,
ERAP1, ERAP2, ERCC5, ERG, ERICH6, ERLEC1P1, ERN1, ERP27, ETS1, ETV5, ETV6, EVI2A, EVI2B, EVL, F13A1, F8A1, F8A3, FAM111A, FAM117A, FAM117B, FAM163B, FAM209A, FAM238B, FAM24B, FAM27B,
FAM30B, FAM30C, FAM32BP, FAM78A, FAM78B, FAR2, FBLN2, FBLN7, FBXL14, FBXO25, FBXO39, FBXO43, FCF1P2, FCGBP, FCHO1, FCHSD2, FCMR, FCN1, FERMT3, FFAR3, FGD3, FGD5, FGF17, FGF9, FGFR1,
FGR, FHIP2A, FIGNL2, FKBP4P1, FKBP6, FLI1, FLRT1, FLT1, FLT3LG, FMNL1, FMNL3, FNBP1, FNDC11, FOXB1, FOXJ2, FPR2, FRG1EP, FRYL, FTH1P1, FTH1P7, FUT4, FUT7, FXNP2, FXYD2, FYB1,
FYN, FYRD1, GAB4, GAD2, GAL3ST2, GAL3ST3, GAL3ST4, GALNT6, GALNT8, GAPDHP37, GAPDHP63, GAPDHP69, GAS2L2, GAS7, GATA3, GATAD2B, GBGT1, GBP3, GBP5, GCNT1P1, GDF10, GDF9, GFI1, GFRA3, GFRA4,
GIMAP1, GIMAP2, GIMAP4, GIMAP5, GIMAP6, GIMAP7, GIMAP8, GIT2, GJC2, GKAP1, GLB1L3, GLCCI1, GLDN, GLIPR1L1, GLP1R, GLRA2, GLUD1P3, GLUD1P6, GM2A, GMFG, GNA15, GNAI2, GNAO1, GNAQ, GNAQP1,
GNB3, GNG2, GNGT2, GNPTAB, GOLGA5P1, GOLGA6L3P, GOLGA8H, GOLGA8IP, GOLGA8J, GOLGA8K, GOLGA8M, GOLGA8N, GOLGA8O, GOLGA8Q, GOLGA8R, GOLGA8S, GOLGA8UP, GOLGA8VP, GP1BA, GP5, GPA33, GPATCH8, GPC2, GPR132, GPR141,
GPR146, GPR150, GPR162, GPR174, GPR18, GPR19, GPR55, GPR63, GPR65, GPR68, GPR84, GPRASP1, GPS2P2, GPSM3, GPX7, GRAMD4, GRAP, GRAP2, GRAPL, GRIK5, GRK2, GRK3, GRK6P1, GSDMB, GSPT2,
GSX1, GTF2IP9, GTSE1, GTSF1, GUCA1B, GUCY2D, GUSBP4, GVINP1, GXYLT1P5, GXYLT1P6, GXYLT2, GYPC, GZMA, GZMM, H1-10, H2BC19P, H2BW2, H3C11, H3C3, H3P36, H3P44, H4C13, H6PD, HACD4, HAL,
HCFC1, HCG27, HCG4P3, HCG9P5, HCLS1, HCST, HDAC4, HDGFP1, HEATR4, HENMT1, HERC2P10, HERC5, HES1, HHEX, HHIP, HHLA2, HIC1, HIGD1AP14, HIGD1AP18, HIVEP2, HLA-B, HLA-G, HLA-J, HLA-K, HMGA1P1,
HMGA1P2, HMGA1P3, HMGA1P8, HMGB1P10, HMGB1P12, HMGB1P16, HMGB1P19, HMGB1P3, HMGB1P31, HMGB1P35, HMGB1P4, HMGB2, HMGB3P24, HMGB3P30, HMGN1P17, HMGN1P37, HMGN2P16, HMGN2P17, HMGN2P20, HMGN2P21, HMGN2P25, HMGN2P28, HMGN2P30, HMGN2P31, HMGN2P32,
HMGN2P36, HMGN2P39, HMGN2P40, HMGN2P5, HMGN2P7, HMGN5, HMX2, HNRNPA0, HNRNPA1P11, HNRNPA1P12, HNRNPA1P17, HNRNPA1P19, HNRNPA1P21, HNRNPA1P26, HNRNPA1P28, HNRNPA1P32, HNRNPA1P35, HNRNPA1P36, HNRNPA1P38, HNRNPA1P4, HNRNPA1P47, HNRNPA1P7, HNRNPA1P76, HNRNPA3P10, HNRNPA3P2,
HNRNPA3P5, HNRNPCP1, HNRNPCP3, HNRNPCP7, HNRNPKP2, HNRNPUL1, HNRNPUL2, HOMER2P1, HOMER2P2, HORMAD2, HPGD, HS3ST4, HS6ST1, HS6ST1P1, HSD17B14, HSD17B1P1, HSF5, HSFX1, HSH2D, HSP90AA4P, HSP90AA5P, HSP90AA6P, HSPA8P20, HSPA9P1, HSPB6,
HSPD1P16, HTATSF1P2, HVCN1, HYCC2, HYDIN, HYDIN2, ICAM2, ICAM3, ICOS, IDH2, IFFO1, IFI16, IFI44, IFITM1, IFITM10, IFITM2, IFITM5, IFNL3P1, IGFBP2, IGHV1-24, IGHV1-45, IGHV3-13, IGHV3-15, IGHV3-19, IGHV3-29,
IGHV3-33, IGHV3-33-2, IGHV3-35, IGHV3-36, IGHV3-37, IGHV3-38, IGHV3-41, IGHV3-42, IGHV3-43, IGHV3-53, IGHV3-73, IGHV3-74, IGHV4-34, IGHV4-39, IGHV4-55, IGHV4-59, IGHV5-78, IGHV7-34-1, IGHV7-40, IGHV7-81, IGHVII-40-1, IGHVIII-38-1, IGHVIII-44, IGLL1, IGLV4-60,
IGLV6-57, IGSF9B, IKBKE, IKZF1, IKZF2, IL10, IL12RB1, IL16, IL17RA, IL17RE, IL21R, IL24, IL2RB, IL2RG, IL31RA, IL32, IL36A, IL3RA, IL4, IL9R, ILDR2, INA, INPP5D, INSL3, INSM2,
IQGAP2, IQSEC3P1, IRAG2, IRF1, IRF2, IRF8, IRGM, IRX3, IRX5, ISY1-RAB43, ITGA4, ITGAL, ITGB2, ITGB7, ITIH4, ITK, ITM2A, ITM2C, ITPKB, ITPRIPL1, JADE2, JAK3, JAM3, JARID2, JAZF1,
KANSL1, KAT6A, KAT6B, KBTBD11, KBTBD12, KCNA3, KCNA6, KCNAB2, KCNAB3, KCND1, KCNH8, KCNIP3, KCNJ9, KCNK12, KCNK17, KCNMB2, KCNQ5, KCNRG, KCTD1, KCTD19, KDM2B, KDM6B, KIAA0408, KIAA1143, KIAA1958,
KIF15, KIF21B, KIF27, KIF28P, KIF4CP, KIR2DL3, KIR3DL2, KIRREL2, KLF12, KLF13, KLF2, KLHDC1, KLHDC7B, KLHL28, KLHL3, KLHL32, KLHL6, KLK1, KLRB1, KMT2D, KMT2E, KRT1, KRT17P1, KRT18P41, KRT2,
KRT26, KRT3, KRT72, KRT73, KRT74, KRT77, KRT79, KRT8P26, KRTAP4-16, KYNUP3, LAG3, LAIR1, LAIR2, LAMP3, LAPTM5, LAT, LAT2, LAX1, LBH, LCK, LCN10, LCP1, LCP2, LCT, LDC1P,
LDLRAD4, LEF1, LGALS9, LHFPL1, LIG4, LIMD2, LIME1, LIMS2, LIN54, LIPC, LIPI, LIPJ, LKAAEAR1, LMO2, LNPEP, LPAR5, LPAR6, LPXN, LRCH4, LRFN1, LRIT2, LRRC14B, LRRC18, LRRC2, LRRC34,
LRRC37A4P, LRRC37A7P, LRRC37B, LRRC38, LRRC43, LRRC63, LRRC70, LRRC75A, LRRIQ4, LRRN1, LRTM3, LSP1, LST1, LTA, LTB, LUZP6, LY6G5C, LY6H, LY75, LY75-CD302, LY9, LYG1, LYL1, LZTFL1, LZTS1,
MAB21L1, MAGEE2, MAGEL2, MAGOH2P, MAL, MAP10, MAP1A, MAP4K1, MARCHF9, MATN4, MAX, MBL3P, MBNL3, MBOAT1, MCEMP1, MCFD2P1, MCHR1, MCMDC2, MCTP1, MCUB, MDFI, MDM4, MED12L, MED30, MEF2B,
MEI1, MEX3C, MFAP4, MFHAS1, MFNG, MFSD6, MFSD6L, MGAT4A, MIA-RAB4B, MID1IP1, MIOX, MIPEPP3, MKI67P1, MKRN3, MLC1, MLLT11, MME, MMP25, MOB3A, MPRIPP1, MROH8, MRPS10P1, MRPS31P2, MRPS31P4, MS4A15,
MSL2, MSN, MSR1, MSTN, MT-ATP6, MT-ATP8, MT-ND3, MT1G, MT1H, MT1XP1, MTATP6P2, MTATP6P26, MTATP6P27, MTATP8P1, MTATP8P2, MTCL3, MTCO1P18, MTCO1P2, MTCO1P3, MTCO1P31, MTCO1P40, MTCO1P53, MTCO2P12, MTCO2P22, MTCO2P27,
MTCO2P30, MTCO3P12, MTCO3P43, MTCYBP21, MTCYBP28, MTF2, MTMR8, MTND3P10, MTND4LP1, MTND4LP14, MTND4LP30, MTND4LP5, MTND4P12, MTND4P16, MTND4P25, MTND4P26, MTND4P35, MTND4P6, MTND5P1, MTND6P4, MTRNR2L2, MTRNR2L5, MUSTN1, MVB12B, MX2,
MYB, MYCN, MYL12BP1, MYLK2, MYO15B, MYO18A, MYO1A, MYO1F, MYO1G, MYO5BP1, MYO5BP2, MYO7B, MYOM2, MYOT, MYPOP, MYT1, MYT1L, MZB1, N4BP2, N4BP2L1, NANOS3, NAP1L1, NAP1L1P1, NAP1L3, NAP1L5,
NCBP3, NCF1B, NCKAP1L, NCOA6, NCOR1, NCOR2, NCR3, NDN, NDST3, NDUFAF4P3, NECAB1, NEIL3, NEMP2, NETO1, NEUROG2, NEXMIF, NEXN, NFATC1, NFATC2, NFATC3, NHLRC4, NIN, NINJ2, NKD2, NKG7,
NKX2-5, NKX3-2, NLGN3, NLGN4X, NLRC3, NLRP3, NLRP6, NMI, NMNAT1P1, NMNAT3, NMUR1, NOG, NOP53, NOS2P1, NOTCH1, NOVA1, NPIPA3, NPIPA7, NPIPA8, NPIPB11, NPIPB3, NPIPB4, NPIPB5, NPIPB6, NPIPB7,
NPIPB8, NPIPB9, NPM2, NPPC, NPW, NR2C2, NR3C1, NR5A1, NREP, NRL, NRN1, NRN1L, NRROS, NRXN2, NSD2, NSD3, NSG1, NT5C3AP1, NT5M, NTN5, NTNG2, NUCB2, NUP210P1, NUP50, NUTM1,
NXF3, OAS2, OBSCN, OCSTAMP, ODAD4, ODF1, OGDHL, OGN, OLFM3, OMG, OPALIN, OPRL1, OR10AE1P, OR13E1P, OR2C1, OR2L1P, OR2L6P, OR3D1P, OR6L2P, OR7E14P, OR7E7P, OR7M1P, ORAI1, OSM, OSTCP6,
OSTF1, OTOF, OXT, P2RX1, P2RX5, P2RX7, P2RY10, P2RY8, PABPC1P7, PABPC4L, PAG1, PAIP2, PAK2, PALM2AKAP2, PARP10, PARP11, PARP15, PARP16, PARP4P3, PARP8, PARVG, PATL2, PBRM1, PBX4, PCBP3,
PCDH10, PCDHB10, PCDHB14, PCDHB9, PCDHGA11, PCDHGA4, PCDHGA5, PCDHGB1, PCDHGB2, PCDHGB3, PCDHGB4, PCDHGB9P, PCIF1, PCNX4, PCSK4, PDCD1, PDCD6IPP1, PDCL3P4, PDE1B, PDE3B, PDE4DIPP1, PDE6B, PDE6G, PDE6H, PDE7A,
PECAM1, PELI2, PER2, PEX5L, PFN1P10, PGAM1P10, PGAM1P5, PGGHG, PGM2L1, PHB1P9, PHF11, PHF2, PHF21B, PHF7, PI16, PIGHP1, PIK3C2B, PIK3CD, PIK3CG, PIK3R5, PIK3R6, PIKFYVE, PILRA, PINLYP, PIP4K2A,
PIPSL, PITPNC1, PITPNM2, PIWIL4, PKDREJ, PKIA, PKMP3, PLA2G6, PLAAT4, PLAAT5, PLCB2, PLCG1, PLCH1, PLCH2, PLCL1, PLCL2, PLEK, PLEKHA2, PLEKHG2, PLEKHO1, PLGLA, PLGLB1, PLIN2, PMFBP1, PML,
PMS2P9, PNMA2, PNMA8B, PNRC1, PODN, POF1B, POGZ, POLM, POLR2A, POLR2KP1, POLR2MP1, PON1, POPDC2, POU2F2, POU3F2, POU5F1P3, POU5F1P6, PPAN-P2RY11, PPARA, PPDPF, PPIAP7, PPIG, PPM1E, PPP1R12A, PPP1R16B,
PPP1R1C, PPP1R2P1, PPP1R3B, PPP1R3E, PPP2R3B, PRADC1P1, PRAF2, PRAM1, PRDM8, PRF1, PRKACB, PRKCB, PRKCE, PRKCH, PRKCQ, PRKD2, PRKG2, PRKXP1, PROSER1, PRPF38B, PRR12, PRR29, PRR36, PRRT4, PRSS57,
PRTFDC1, PSD2, PSD4, PSMA8, PSMB8, PSMB9, PSMC1P5, PSMD10P3, PSTPIP1, PTCHD3P2, PTCRA, PTGDR, PTGDR2, PTGER1, PTGER4, PTGR3, PTK2B, PTMA, PTMAP1, PTMAP2, PTMAP3, PTMAP4, PTMAP5, PTMAP8, PTP4A1P6,
PTP4A2, PTP4A2P2, PTPN2, PTPN22, PTPN6, PTPN7, PTPRC, PTPRCAP, PTPRD, PTPRE, PTPRN2, PURG, PVRIG, PVRIG2P, PXK, PXYLP1, PYCARD, PYHIN1, R3HDM1, R3HDM2, RAB11B, RAB19, RAB27A, RAB28P5, RAB33A,
RAB37, RAB39B, RAB43, RAB43P1, RAB44, RAB4B, RAB8B, RAB9B, RAC2, RAD21, RAD23BP1, RAET1K, RAG1, RAG2, RANP4, RAP1GDS1, RARRES2P2, RARRES2P4, RASA2, RASA4, RASA4B, RASA4CP, RASA4DP, RASAL1, RASAL3,
RASGRP1, RASGRP2, RASL10A, RASSF2, RASSF5, RB1, RBBP4, RBBP6, RBCK1, RBM39, RBM43, RBMX2P5, RBPJL, RCBTB2, RCOR2, RCSD1, RCVRN, REC8, REG4, RENBP, RESF1, RESP18, REST, RETN, RFLNB,
RFPL3S, RFTN1, RFX7, RFX8, RGCC, RGL4, RGMA, RGPD1, RGPD2, RGPD3, RGPD4, RGS1, RGS16, RGS17P1, RGS18, RGS19, RGS8, RHOG, RHOH, RHOQP1, RHOT1P1, RHOXF1, RHPN1, RIMBP3, RIMBP3B,
RIMS2, RIMS3, RIN3, RIPK3, RMI1, RMND5A, RNASE6, RNASEH2B, RNF103-CHMP3, RNF167, RNF24, ROBO3, ROCK1, ROPN1B, RORB, RORC, RPEP4, RPL10AP6, RPL10P14, RPL10P15, RPL10P3, RPL12P10, RPL12P7, RPL13AP2, RPL13AP20,
RPL13AP23, RPL13AP25, RPL13AP3, RPL13AP5, RPL13AP6, RPL13P12, RPL14P1, RPL15P20, RPL18AP7, RPL19P21, RPL21P11, RPL21P119, RPL21P28, RPL21P44, RPL21P75, RPL23AP2, RPL23AP20, RPL23AP26, RPL23AP29, RPL23AP3, RPL23AP34, RPL23AP48, RPL23AP53, RPL23AP59, RPL23AP64,
RPL23AP65, RPL23AP74, RPL23AP81, RPL23AP84, RPL23AP97, RPL23P2, RPL24P4, RPL26, RPL26P19, RPL26P37, RPL28, RPL29P12, RPL29P2, RPL29P23, RPL29P24, RPL29P28, RPL29P33, RPL31P28, RPL31P52, RPL31P56, RPL31P61, RPL31P63, RPL34P22, RPL34P33, RPL35AP32,
RPL36AP26, RPL36AP39, RPL36AP51, RPL37AP8, RPL37P23, RPL39P34, RPL39P36, RPL39P38, RPL4P4, RPL5P1, RPL5P11, RPL5P12, RPL5P17, RPL5P20, RPL5P22, RPL5P24, RPL5P25, RPL5P28, RPL5P29, RPL5P30, RPL5P34, RPL7AP11, RPL7AP25, RPL7AP30, RPL7AP6,
RPL7AP60, RPL7P18, RPL7P42, RPL7P43, RPL7P45, RPL7P47, RPL7P48, RPL7P58, RPL9P18, RPL9P3, RPLP1, RPLP1P6, RPS11P1, RPS12P27, RPS13P2, RPS15AP1, RPS15AP10, RPS15AP24, RPS15AP25, RPS15AP38, RPS15AP40, RPS20P10, RPS20P14, RPS20P24, RPS20P33,
RPS21P4, RPS24P8, RPS26P15, RPS26P28, RPS26P31, RPS26P45, RPS26P47, RPS26P56, RPS27P29, RPS2P2, RPS2P4, RPS3AP25, RPS3AP26, RPS3AP29, RPS3AP3, RPS3AP32, RPS3AP4, RPS3AP43, RPS3AP44, RPS3AP47, RPS3AP49, RPS3AP5, RPS3AP52, RPS3AP53, RPS3AP6,
RPS4XP11, RPS4XP16, RPS4XP2, RPS4XP20, RPS4XP23, RPS4XP8, RPS6P12, RPS6P8, RPS7P11, RPS7P13, RPS8P10, RPSA2, RPSAP1, RPSAP41, RPSAP47, RPSAP61, RPSAP7, RRAGD, RRN3P1, RRN3P2, RSAD2, RSBN1, RSBN1L, RSL24D1P11, RSL24D1P6,
RSL24D1P8, RSPH10B, RSPH10B2, RTP4, RTP5, RUFY3, RUNX1, RUNX3, RWDD4P2, S1PR1, S1PR4, SACM1L, SAMD10, SAMD13, SAMD9, SAMD9L, SAMSN1, SAP25, SAPCD1, SARDH, SASH3, SATB1, SAXO4, SBK1, SCAI,
SCAPER, SCARF1, SCG2, SCGB2B3P, SCGB3A1, SCN2A, SCN3A, SCN7A, SCN8A, SDAD1P1, SDAD1P2, SDHDP6, SDK2, SEC31B, SELL, SELPLG, SEMA4A, SEMA4D, SENP7, SEPTIN1, SEPTIN14P2, SEPTIN14P4, SEPTIN6, SEPTIN9, SERBP1P1,
SERBP1P3, SERINC5, SETP14, SETP20, SETP3, SF1, SF3A1, SF3A2, SFMBT2, SH2D1A, SH2D2A, SH2D3C, SH3GL1P1, SH3KBP1, SH3TC1, SHANK1, SHISA3, SHISAL2A, SIDT1, SIGIRR, SIGLEC10, SIGLEC12, SIGLEC29P, SIGLEC6, SIN3A,
SIRPG, SIT1, SIX6, SKAP1, SKOR1, SLA, SLA2, SLAIN1, SLAMF1, SLAMF6, SLC14A1, SLC14A2, SLC15A3, SLC16A7, SLC17A9, SLC18A2, SLC1A4, SLC1A7, SLC23A1, SLC25A15P3, SLC25A15P5, SLC25A1P5, SLC25A42, SLC25A52, SLC32A1,
SLC35E1P1, SLC35E2B, SLC39A8, SLC40A1, SLC43A3, SLC46A3, SLC4A8, SLC5A10, SLC68A2P, SLC7A3, SLC8A3, SLC9B1, SLCO4C1, SLFN11, SLFN5, SLIT1, SLTM, SLX1B, SLX4IP, SMARCE1, SMARCE1P6, SMC2, SMIM17, SMIM24, SMIM45,
SMPD3, SMTNL1, SNRPCP3, SNRPFP2, SNRPGP14, SNRPN, SNX18P5, SNX18P9, SNX20, SNX6P1, SOAT2, SOBP, SOCS1, SOSTDC1, SOX4, SP110, SP140, SP2, SP4, SPACA9, SPAG8, SPATA32, SPATA45, SPDYE11, SPDYE12,
SPDYE15, SPDYE2B, SPDYE4, SPDYE8, SPDYE9, SPECC1L-ADORA2A, SPINK2, SPMAP2, SPMIP6, SPN, SPNS2, SPNS3, SPOCK2, SPON2, SPRY1, SPSB4, SPTBN1, SRP9P1, SSBP2, SSBP3, SSH2, SSTR3, ST13P15, ST13P18, ST13P6,
ST18, ST6GALNAC1, ST6GALNAC4P1, ST8SIA4, ST8SIA6, STAC3, STAMBPL1, STAP1, STARD5, STAT5A, STAT5B, STAU2, STIM1, STIMATE-MUSTN1, STING1, STK10, STK17B, STMN1, STOX1, STS, STX8P1, STXBP5L, STYK1, SUB1P4, SUGT1P1,
SUGT1P3, SUMO2P1, SUPT20H, SUSD3, SUZ12, SV2A, SVIL2P, SYCE2, SYN1, SYNE3, SYNGAP1, SYNGR4, SYNRG, SYTL1, TAF3, TAF4, TAF7, TAF9P3, TAFA5, TAGAP, TAL1, TAMALIN, TAOK3, TAPBPL, TAPT1,
TARDBPP2, TAS2R15P, TAS2R19, TAS2R20, TAS2R31, TAS2R41, TAS2R42, TBC1D10A, TBC1D10C, TBC1D3L, TBC1D5, TBCAP2, TBX21, TBX6, TCEA1, TCEA1P2, TCEA3, TCF12, TCF3, TCF7, TCP11, TDRD9, TEKT1, TENM1, TENT5C,
TERT, TESPA1, TET1, TET1P1, TET3, TEX13D, TEX14BP, TEX19, TEX21P, TEX29, TFAP2E, TFDP2, THEMIS, THSD7B, TIFA, TIGD4, TIGD7, TIPE2, TLCD3B, TLE1P1, TLE3, TLE4, TLE5, TLK1, TLR9,
TLX2, TM6SF1, TMC8, TMED8, TMEM121B, TMEM131L, TMEM151B, TMEM154, TMEM170B, TMEM204, TMEM220, TMEM229B, TMEM26, TMEM278, TMEM39B, TMEM71, TMEM72, TMEM8B, TMIGD2, TMOD4, TMPRSS3, TMSB15A, TMSB15B, TMSB4X, TMSB4XP1,
TMSB4XP2, TMSB4XP4, TMSB4XP8, TNF, TNFAIP3, TNFAIP8, TNFRSF14, TNFRSF1B, TNFRSF4, TNFRSF8, TNFSF14, TNFSF8, TNN, TNNT3, TNRC6C, TOP1, TOX, TP53, TPSAB1, TPSB2, TPT1, TPT1P10, TPT1P3, TPT1P4, TPT1P5,
TPT1P6, TPT1P7, TPT1P9, TPTE2, TPTE2P5, TPTEP1, TRAC, TRAF1, TRAF3IP3, TRAPPC13P1, TRARG1, TRAT1, TRAV13-2, TRAV18, TRAV19, TRBC1, TRBC2, TRBJ1-5, TRBJ1-6, TRBJ2-2P, TRBV30, TRBV6-5, TREML2, TRGC1, TRGC2,
TRGV1, TRGV2, TRGV3, TRGV4, TRGV5, TRIB3, TRIM22, TRIM34, TRIM36, TRIM46, TRIM60P18, TRIM74, TRIM9, TRPC5OS, TRPM2, TRPM5, TRPV2, TRPV6, TSHB, TSHR, TSHZ1, TSKS, TSLP, TSPAN11, TSPAN2,
TSPAN32, TSPAN7, TSPO2, TSPOAP1, TSPYL3, TSSK4, TSSK6, TSTD1, TTC16, TTC24, TTF1, TTLL1, TUBA3D, TUBA8, TUBAL3, TUBBP1, TUBBP6, TUBG1P, TXK, TXLNB, TYMS, TYROBP, UBA52P5, UBA52P6, UBA7,
UBALD2, UBASH3A, UBASH3B, UBE2CP2, UBE2L6, UBE2Q2P10, UBE2V1P1, UCN, UCP2, UCP3, UGT2A1, UGT3A2, ULBP1, ULK4P1, ULK4P2, ULK4P3, UMODL1, UNC13D, UNC5CL, UPF3AP2, UPF3AP3, UROC1, USP11, USP20, USP41P,
USP44, USP49, USP51, USP9YP4, UTS2R, VAMP1, VAMP5, VASH2, VAT1, VAV1, VAV3, VDAC1P2, VEZF1P1, VILL, VLDLR, VN1R1, VN1R107P, VN1R108P, VN1R2, VN1R42P, VN1R80P, VN1R81P, VN1R83P, VN1R84P, VN2R19P,
VNN2, VPS13C, VSIG4, VSIR, VWFP1, WAS, WASH4P, WASHC2FP, WDR88, WEE2, WIPF1, WNK1, WNT1, WNT10A, WNT8B, WT1, XAF1, XCL1, XKR5, XPNPEP2, XYLT1, YBX1P10, YBX2, YES1P1, YLPM1,
YPEL1, YPEL4, YWHAZP3, YWHAZP4, YY1, ZAP70, ZBED3, ZBED4, ZBTB14, ZBTB18, ZBTB21, ZBTB25, ZBTB44, ZC3H11B, ZC3H12B, ZC3H13, ZC3H6, ZC3HAV1L, ZC4H2, ZCCHC18, ZCCHC3, ZEB1, ZFP14, ZFP28, ZFP3,
ZFP36L2, ZFP82, ZIK1, ZKSCAN7, ZMAT1, ZMIZ1, ZMYM2, ZNF100, ZNF101, ZNF107, ZNF135, ZNF136, ZNF137P, ZNF141, ZNF154, ZNF157, ZNF175, ZNF177, ZNF184, ZNF20, ZNF22, ZNF230, ZNF253, ZNF254, ZNF256,
ZNF264, ZNF266, ZNF273, ZNF284, ZNF285BP, ZNF287, ZNF292, ZNF345, ZNF354C, ZNF362, ZNF382, ZNF414, ZNF415, ZNF423, ZNF43, ZNF430, ZNF438, ZNF439, ZNF443, ZNF445, ZNF461, ZNF469, ZNF486, ZNF491, ZNF492,
ZNF493, ZNF501, ZNF506, ZNF521, ZNF528, ZNF534, ZNF540, ZNF548, ZNF549, ZNF559-ZNF177, ZNF569, ZNF575, ZNF578, ZNF603P, ZNF605, ZNF606, ZNF610, ZNF654, ZNF66, ZNF660, ZNF671, ZNF681, ZNF682, ZNF683, ZNF69,
ZNF705EP, ZNF709, ZNF71, ZNF711, ZNF718, ZNF723, ZNF724, ZNF726, ZNF72BP, ZNF730, ZNF736, ZNF737, ZNF738, ZNF763, ZNF772, ZNF775, ZNF781, ZNF785, ZNF80, ZNF827, ZNF831, ZNF836, ZNF837, ZNF849P, ZNF85,
ZNF853, ZNF862, ZNF865, ZNF878, ZNF880, ZNF90, ZNF91, ZNF92, ZNF93, ZNF98, ZNRF1, ZNRF2P1, ZNRF2P2, ZP1, ZRSR2, ZSCAN18, ZSCAN25, ZSWIM3, ZXDA
